# beta-1,3-galactosyl-O-glycosyl-glycoprotein beta-1,3-N-acetylglucosaminyltransferase activity

Organism: Canis lupus familiaris
Source: Gene Ontology annotations
Aspect: molecular function
Evidence codes: IBA biological aspect of ancestor; IEA electronic annotation

Catalysis of the reaction: beta-D-galactosyl-1,3-(N-acetyl-D-glucosaminyl-1,6)-N-acetyl-D-galactosaminyl-R + UDP-N-acetyl-D-glucosamine = N-acetyl-beta-D-glucosaminyl-1,3-beta-D-galactosyl-1,3-(N-acetyl-beta-D-glucosaminyl-1,6)-N-acetyl-D-galactosaminyl-R + UDP.

Genes annotated directly (1):
- POMGNT1 (protein O-linked mannose N-acetylglucosaminyltransferase 1 (beta 1,2-)): enables, IBA; IEA

Identifier: GO:0047223
Parent terms: is a acetylglucosaminyltransferase activity; is a catalytic activity, acting on a glycoprotein
